Transcription factor: FAM170A (family with sequence similarity 170 member A)
Species: Homo sapiens
Database: ChEA3 tissue library, upper GI
Content: genes co-expressed with the factor in samples of this tissue

Co-expressed genes (300):
RP6-204F4.2, HTR1A, XXBAC-BPG16N22.5, OR52L1, RP11-467D10.2, TRBV6-7, RP11-74M13.6, AC139712.2, RP11-107P7.2, HTR3D, OR51A7, ATG4AP1, SRIP3, OR51B8P, GAPDHP36, RP11-483E23.10, RP11-223J15.2, RP1-272E8.2, RP11-272G22.2, RP1-72A23.1, CTD-2008O4.1, CTD-2054H24.1, RP11-445P19.2, RP11-822E23.3, CTD-2613O8.1,
RP11-313I2.13, MTCYBP9, IFNA12P, OR4S2, CTB-179I1.2, RP11-504E21.1, KRTAP10-7, MKNK2P1, RP11-735A19.2, FTLP4, RPS3AP53, RP1-21P18.1, GRPEL2P1, MTND1P29, RP11-831F12.4, OR52I2, KRT125P, OR51G1, KRTAP16-1, IGLV7-35, SLC29A4P2, RPSAP64, PRR35, OR52E1, SNRPGP6,
KYNUP3, OR11G2, H2AC2P, RP11-62L10.1, OR1S1, DEFB127, RP4-724P12.2, OPN1LW, HNRNPA3P16, CH17-78J1.1, RP11-737G21.1, RP11-252C24.2, ST13P19, VN1R107P, RP11-10A14.8, TBC1D3P6, RP3-455E7.1, ACTR3BP6, OR10AG1, XAGE3, PGBD4P5, SSX8P, MTND6P16, CH507-254M2.4, IL13,
THEMIS3P, RPL5P16, AKAIN1, KIR2DL1, RP11-63E5.1, OR7G3, SKA2P1, HMGN2P16, RP11-561O4.1, AP000648.6, HMGN2P26, RP11-89M20.1, OR8H1, IGLV3-6, KRTAP3-3, GRAMD4P2, OR5B2, SFTPA3P, OR8K3, RP11-451J24.1, USP24P1, OR51I2, RP11-404K5.3, TNP2, RP11-432M8.9,
RFPL4AP7, CYCSP2, RP11-136I13.1, DGAT2L7P, OR4D1, RPL12P5, OR4P4, SDCBP2P1, VN1R69P, OR4H12P, RP11-432I13.5, RP11-440J4.2, RP11-274B18.3, TULP3P1, CRYGFP, RP11-26C10.1, AC091813.2, CTA-369K23.1, RP11-432M8.10, OPN1MW, RP1-154J13.2, RP4-799G3.1, MTND1P2, OR7E24, AJ239321.3,
RP11-455J15.1, MAS1LP1, OR52N1, AC114755.4, AC007115.3, RP11-379J13.1, RP11-643N23.1, HMGB3P1, RP11-395E19.4, CTB-161J7.2, UBL5P3, H3P38, ZNF72BP, CBX3P8, RPEP2, DUX4L45, RCC2P3, RP11-325E14.2, RP11-812E19.13, RPL37P25, AP000275.64, IGLJCOR18, MARK2P11, RP1-13D10.5, GSTA8P,
OR2B11, AC006548.26, OR11J5P, PRELID3BP2, MTCO2P31, RP11-575C1.1, MRPL2P1, RPS29P26, HMGB3P13, IGHVIII-5-1, NDUFA5P1, SUMO2P13, OR2V2, OR13C9, KIR2DL2, AC087499.9, SLC25A15P5, GNPATP, CST9L, RP11-348M3.6, RPL7P35, HM190170.1, SERPINA2, RP11-549A6.1, RBPJP2,
AC087499.8, DUSP29, KRTAP3-4P, RP11-817O13.1, KRTAP21-3, OR6Q1, RP11-317M22.1, HNRNPDP2, PRELID1P2, CTD-2309H9.4, ZNF355P, RP11-359P18.6, OR4L1, ACTRT2, CTC-830E23.1, RP11-648M2.1, IFNA14, RP11-454K7.2, RP11-524L6.4, RP5-998N21.3, ACTR3BP5, SLC25A6P6, OR6D1P, RP1-200G19.1, RP11-703P11.1,
IGLVIV-65, CTC-459F4.8, OR5AP2, PRAMEF13, BNIP3P38, BNIP3P31, RP11-575M4.1, SRSF1P1, GEMIN8P2, RP11-347H15.6, CEACAMP11, ECM1P2, RESP18, LOC401913, AC008984.7, KB-1269D1.8, CU104787.1, KIF2B, RP11-636N17.1, RP11-56P9.6, RP11-1315F8.2, CTD-2545G14.2, IFNWP9, RP11-31A23.1, RP3-380C13.2,
REXO1L2P, SAPCD2P2, VN1R90P, CTC-512J12.6, RP11-379P1.4, RFPL4AP1, FGF3, BP-2171C21.4, BMP15, LL22NC03-24A12.9, RP13-644M16.2, USP17L23, SIX6, DYNLL1P5, OR5D15P, OR10AK1P, MTCO2P9, PIGPP4, RP11-326I11.1, PPBPP2, C1QL1P1, STMN1P2, SPEM2, SPEM1, RP11-802H3.1,
CTD-2538G9.3, KRTAP21-2, FCF1P3, RP11-790I12.3, RP11-56O18.1, C1GALT1P3, OR4Q3, KRTAP4-3, OR2Z1, RP11-548K12.3, OR5G4P, LL22NC03-30E12.10, CUBNP1, AC026954.6, GTSF1L, TRIM51CP, RPS29P2, CYCSP12, PCNPP3, RP11-215C7.3, RP11-707M1.9, OR51H2P, AP000867.14, SOCS5P1, AC018892.8,
AL050303.12, IGHVIII-47-1, LYZL2, IFNA16, CTA-415G2.2, OR2T6, RP11-517B11.6, KRTAP11-1, H2BC1, AC009237.4, MRGPRE, KRT8P27, GOLGA6C, RP11-382A18.3, POTED, RANP7, MTCO3P7, OR6Y1, CTD-2017D15.1, FAM90A7, RP11-424I3.1, RP11-666A1.4, RP11-21C4.4, RP11-679I18.4, SPZ1
